GO term: negative regulation of gamma-aminobutyric acid secretion
Species: Mus musculus
Database: Gene Ontology annotations
Description: Any process that stops, prevents, or reduces the frequency, rate or extent of the regulated release of gamma-aminobutyric acid.
Identifier: GO:0014053
Synonyms: down regulation of gamma-aminobutyric acid secretion; down-regulation of gamma-aminobutyric acid secretion; downregulation of gamma-aminobutyric acid secretion; negative regulation of GABA secretion
Parent terms: is a regulation of gamma-aminobutyric acid secretion; is a negative regulation of organic acid transport; is a negative regulation of secretion; is a negative regulation of amino acid transport
Regulates: negatively regulates gamma-aminobutyric acid secretion
Aspect: biological process
Evidence codes: IEA electronic annotation; ISO sequence orthology

Genes annotated directly (2):
- Abat (4-aminobutyrate aminotransferase): involved in, ISO; IEA
- Gabbr1 (gamma-aminobutyric acid type B receptor subunit 1): involved in, ISO; IEA

Genes annotated directly: involved in, ISO (4):
- Hrh3 (histamine receptor H3)
- Htr1a (5-hydroxytryptamine (serotonin) receptor 1A)
- Htr1b (5-hydroxytryptamine (serotonin) receptor 1B)
- Htr6 (5-hydroxytryptamine (serotonin) receptor 6)
